DNDI1417132
Homo sapiens, DGIdb

Targets (6):
- AGTR1 (angiotensin II receptor type 1): DTC
- OPRK1 (opioid receptor kappa 1): DTC
- MDM2 (MDM2 proto-oncogene): DTC
- HIF1A (hypoxia inducible factor 1 subunit alpha): DTC
- NFE2L2 (NFE2 like bZIP transcription factor 2): DTC
- ATAD5 (ATPase family AAA domain containing 5): DTC
